physiologic
Homo sapiens, Harmonizome dataset GeneRIF Biological Term Annotations

Set type: biological term
Association: gene-biological term associations from literature-supported statements describing functions of genes
Measurement: association by literature curation

Genes (206):
CLIC1 ATM NCOA3 HP KCNA4 MFRP RUNX2 RECK PYY TAF1 GLG1 ITGA6 PLAU IP6K2 PTGS2 PTPN11 BSG PPP1R8 DSC2 TLX3 AMH CXCR4 SLC5A7 BAX NOS2
GZMB HNF1A PPP1CC ITSN2 LEP FGF2 PML OPRM1 IFNAR1 FCER1A IL1A IL4R ANGPT2 NOS1 GIP MOCS3 APOE PROC PTX3 RAPGEF3 CD200 CCL20 PTPN1 MDM2 PDYN
SERPINC1 CCNE1 FGF23 CEACAM1 PPARG LRP5 NPY FCGRT THRA TRPM2 IGFBP3 WFS1 SERPINA10 HMGA2 CYP7A1 FGG MAPK1 CD44 HAMP FOLH1 IGF2R P2RX1 MTM1 TARDBP ISG15
EGFR CTSG CAMK2G NTN4 MTA3 GP6 RBP4 COMT TNFSF13 USP7 NOTCH2 CHGA AGAP2 IFNG MYCN SPP1 TGFA AICDA ILF3 PLD2 YWHAZ TNF IL1B SOST AQP8
SCN9A SLC25A14 ITGB3BP KLF6 NME1 PAPPA GCG PMP22 HIF1A IGF1 VWF SERPING1 CD19 NQO1 ABCC6 GDF15 ADAM17 CDKN1B IL6 KLF15 MTA1 BRAF IGF2BP3 IL24 AURKA
CYLD MEPE SELPLG SEMA3F LAIR2 STAU1 TNFSF11 CLDN4 UCP2 KCNJ10 NRG1 SELE SERPINI1 PLAUR ADRB2 SET HCRT SELP GATA3 ANG APOH MSMB SLURP1 DKK1 PLD1
HNRNPC F2 ITGAM F9 KHK NUP214 BLVRA PXDN TCF7L2 IGF1R MYC PTAFR CLCN1 FASLG FLT3 HGF MCHR1 MUC1 ICAM1 CD34 CSF2 RAP1GDS1 PCSK9 ERBB3 SCGB1A1
MAPK3 NEU1 IGF2 NOTCH1 NR3C1 RARRES2 PROS1 ERBB2 CCR2 PDE5A CCND1 ALPL BTG2 RLN2 TRPV1 CD177 PPRC1 APOB CCN1 CD99 KCNH2 SLC40A1 VEGFA B2M PINK1
SULT2B1 FCGR1A PLAT RARA THRB RELA
